Isolated split hand-split foot malformation
Homo sapiens, Orphanet rare diseases and associated genes

A rare, congenital, bone development disorder characterized by a spectrum of terminal limb malformations including hypoplasia/absence of central rays of the hands and feet (that can occur in one to all four digits), variable degrees of median clefts of the hands and/or feet, aplasia and syndactyly, with a wide range of severity ranging from malformed central finger/toe to a lobster claw-like appearance of the hands and feet. It can occur as an isolated malformation or it can be a feature in various syndromes.

Identifier: ORPHA:2440
Parent terms: is a Ectrodactyly with and without other manifestations

Associated genes (8):
- DLX6 (distal-less homeobox 6): disease-causing germline mutation(s), PMID:28611547
- EPS15L1 (epidermal growth factor receptor pathway substrate 15 like 1): disease-causing germline mutation(s) (loss of function), PMID:29023680
- WNT10B (Wnt family member 10B): disease-causing germline mutation(s), PMID:18515319 PMID:20635353
- BTRC (beta-transducin repeat containing E3 ubiquitin protein ligase): candidate gene tested, (not yet assessed) PMID:24115638 PMID:16691619
- SEM1 (SEM1 26S proteasome subunit): candidate gene tested, (not yet assessed) PMID:23169702
- FBXW4 (F-box and WD repeat domain containing 4): role in the phenotype, PMID:16235095
- TP63 (tumor protein p63): disease-causing germline mutation(s), PMID:10839977
- DLX5 (distal-less homeobox 5): disease-causing germline mutation(s), PMID:24496061
